# Segmental vertebral anomalies

Organism: Homo sapiens
Source: Enrichr library Rare Diseases AutoRIF Gene Lists
Set type: genes associated with a disease
Resource: https://amp.pharm.mssm.edu/geneshot/

Genes (54):
BMI1, APP, COL11A1, PRC1, NAPB, WNT3A, LIF, PIP, GLI3, SPAST, C3, RAN, CHAT, PAX1, POLE, TSC2, COIL, CHIA, NOTCH1, BMP2, ZIC1, ROR2, CUL7, TBX18, GAL,
BCR, C6, TSC1, SOD1, VKORC1, LBP, DLL3, HES7, CAST, C2, MESP2, PAX9, CCS, SCD, SOX9, C5, BAD, OBSL1, ASL, HP, CAD, NSF, C7, RB1, NF1,
BMPER, IVD, STRAP, NODAL
